glycosphingolipid biosynthetic process
Xenopus tropicalis, Gene Ontology annotations

The chemical reactions and pathways resulting in the formation of a glycosphingolipid, a compound composed of a ceramide backbone covalently linked to at least one carbohydrate moiety.

Identifier: GO:0006688
Synonyms: glycosphingolipid anabolism; glycosphingolipid biosynthesis; glycosphingolipid formation; glycosphingolipid synthesis; glycosylceramide biosynthetic process
Parent terms: is a glycosphingolipid metabolic process; is a glycolipid biosynthetic process; is a sphingolipid biosynthetic process
Child terms with annotated genes: ganglioside biosynthetic process (9); glucosylceramide biosynthetic process (1); galactosylceramide biosynthetic process (2)
Aspect: biological process
Evidence codes: IBA biological aspect of ancestor; IEA electronic annotation; ISS sequence or structural similarity

Genes annotated directly (4):
- a4galt (alpha 1,4-galactosyltransferase (P blood group)): involved in, IBA
- b4galt6 (UDP-Gal:betaGlcNAc beta 1,4- galactosyltransferase, polypeptide 6): involved in, IBA
- st6galnac6 (ST6 (alpha-N-acetyl-neuraminyl-2,3-beta-galactosyl-1,3)-N-acetylgalactosaminide alpha-2,6-sialyltransferase 6): acts upstream of or within, IEA
- st8sia1 (ST8 alpha-N-acetyl-neuraminide alpha-2,8-sialyltransferase 1): acts upstream of or within, ISS

Further genes annotated to more specific terms (10):
- b4galnt1 (beta-1,4-N-acetyl-galactosaminyl transferase 1)
- gal3st1 (galactose-3-O-sulfotransferase 1)
- st3gal1 (ST3 beta-galactoside alpha-2,3-sialyltransferase 1)
- st3gal2 (ST3 beta-galactoside alpha-2,3-sialyltransferase 2 gene 1)
- st3gal8 (ST3 beta-galactoside alpha-2,3-sialyltransferase 8)
- st6galnac3 (ST6 (alpha-N-acetyl-neuraminyl-2,3-beta-galactosyl-1,3)-N-acetylgalactosaminide alpha-2,6-sialyltransferase 3)
- st6galnac4 (ST6 (alpha-N-acetyl-neuraminyl-2,3-beta-galactosyl-1,3)-N-acetylgalactosaminide alpha-2,6-sialyltransferase 4)
- st6galnac5 (ST6 (alpha-N-acetyl-neuraminyl-2,3-beta-galactosyl-1,3)-N-acetylgalactosaminide alpha-2,6-sialyltransferase 5)
- ugcg (UDP-glucose ceramide glucosyltransferase)
- ugt8 (UDP glycosyltransferase 8)
